signal recognition particle receptor complex
Schizosaccharomyces pombe, Gene Ontology annotations

A transmembrane heterodimeric protein located in the membrane of the rough endoplasmic reticulum. Both subunits contain GTPase domains with which signal recognition particle interacts. In the presence of GTP and SRP receptor, SRP is released from the ribosome-nascent chain complex.

Identifier: GO:0005785
Synonyms: SR complex
Parent terms: is a membrane protein complex; is a endoplasmic reticulum protein-containing complex; part of rough endoplasmic reticulum membrane
Aspect: cellular component
Evidence codes: IEA electronic annotation; ISO sequence orthology

Genes annotated directly (2):
- srp102 (signal recognition particle receptor beta subunit Srp102): part of, ISO
- srp101 (signal recognition particle receptor alpha subunit Srp101): part of, IEA; ISO
